HP_ABNORMALITY_OF_EXTRAPYRAMIDAL_MOTOR_FUNCTION
Homo sapiens, MSigDB 2026.2.Hs, Human Phenotype Ontology

Abnormality of extrapyramidal motor function. A neurological condition related to lesions of the basal ganglia leading to typical abnormalities including akinesia (inability to initiate changes in activity and perform volitional movements rapidly and easily), muscular rigidity (continuous contraction of muscles with constant resistance to passive movement), chorea (widespread arrhythmic movements of a forcible, rapid, jerky, and restless nature), athetosis (inability to sustain the muscles of the fingers, toes, or other group of muscles in a fixed position), and akathisia (inability to remain motionless). [https://orcid.org/0000-0002-0736-9199]

Exact source: HP:0002071

Members (344):
ABCA7, ACAT1, ACBD6, ACD, ACTA1, ADAR, ADGRV1, ADH1C, AFG3L2, AHDC1, ALDH3A2, ALG13, ALS2, AOPEP, AP5Z1, APOE, APP, AQP4, ARHGEF9, ARVCF, ASNS, ATCAY, ATL1, ATN1, ATP13A2,
ATP1A3, ATP2B3, ATP5MK, ATP6AP2, ATP7B, ATXN1, ATXN10, ATXN2, ATXN3, ATXN7, ATXN8, ATXN8OS, BAP1, BAZ1B, BOLA3, BORCS8, BRAT1, BUD23, C19orf12, C9orf72, CACNA1I, CAMK2B, CAT, CBS, CDK4,
CDKN2A, CDKN2B, CHCHD10, CHCHD2, CHMP2B, CLIP2, CLN3, CLN6, CLPB, CLTC, CMPK2, COASY, COMT, COQ2, CP, CPA6, CSF1R, CST3, CTC1, CTSF, CYP27A1, DCAF17, DCTN1, DDB2, DDC,
DENND5A, DHDDS, DNAJC12, DNAJC13, DNAJC30, DNAJC5, DNAJC6, DNM1L, DPYS, EARS2, EIF2AK1, EIF2AK2, EIF4G1, EIF4H, ELN, EPG5, ERCC2, ERCC3, ERCC4, ERCC5, ERLIN1, ETHE1, FA2H, FARS2, FASTKD5,
FBXO7, FGF13, FKBP6, FKTN, FLRT1, FMR1, FTH1, FTL, FUS, GABRA1, GABRD, GABRG2, GAMT, GBA1, GBE1, GCH1, GCSH, GIGYF2, GLB1, GLRA1, GLRB, GM2A, GNE, GP1BB, GPHN,
GPRC5B, GRIA4, GRN, GTF2I, GTF2IRD1, GTF2IRD2, HCN1, HEPACAM, HEXA, HEXB, HIKESHI, HIRA, HIVEP2, HLA-DQB1, HPRT1, HTRA1, HTRA2, HTT, IARS2, IFIH1, IMPDH2, ITPR1, JAM2, JMJD1C, JPH3,
KBTBD13, KCNC3, KCNN2, KIF5A, KLC2, KLHL41, L2HGDH, LIMK1, LIPT1, LRRC7, LRRK2, LSM11, LSM7, LYST, MAPT, MC1R, MECP2, MED11, MED16, METTL27, MGMT, MICU1, MINPP1, MITF, MLC1,
MMACHC, MPO, MPV17, MT-TT, MTHFS, MYORG, MYPN, NAA60, NAGA, NCF1, NDUFS7, NEB, NFU1, NIT1, NOTCH3, NR4A2, OPA3, PANK2, PARK7, PCBD1, PCDH19, PDE10A, PDE8B, PDGFB, PDGFRB,
PET117, PIDD1, PIGA, PINK1, PLA2G6, PLAA, PLAU, PLP1, PODXL, POLG, POLG2, POT1, PPP2R2B, PRDX1, PRDX3, PRKAR1B, PRKN, PRKRA, PRNP, PRRT2, PSAP, PSEN1, PSEN2, PTPA, PTRHD1,
PTS, PURA, RAB32, RAB39B, RAB3A, RARS1, RBM10, RFC2, RNASEH2A, RNASEH2B, RNASEH2C, RNU2-2, RNU5B-1, RNU7-1, RREB1, RRM1, RRM2B, RRP12, SAMD9L, SAMHD1, SCARB2, SCN1A, SCN1B, SCN2A, SCN9A,
SEC24C, SERAC1, SERPINI1, SIGMAR1, SLC16A2, SLC18A2, SLC20A2, SLC25A4, SLC2A1, SLC2A3, SLC30A10, SLC32A1, SLC39A14, SLC6A3, SLC6A5, SLC6A9, SLC9A6, SMPD1, SNCA, SNCAIP, SNCB, SNORD118, SOD1, SORD, SORL1,
SPG11, SPG21, SPG7, SPR, SPTLC1, SPTLC2, SQSTM1, STUB1, STX1A, STX1B, SYNE1, SYNJ1, SYT1, TACO1, TAF1, TANGO2, TARDBP, TBC1D24, TBK1, TBL2, TBP, TBX1, TEFM, TENM4, TERF2IP,
TERT, TH, TK2, TMEM106B, TMEM240, TMEM270, TNIK, TNR, TOMM40, TOP3A, TPM2, TPM3, TRAK1, TREM2, TREX1, TRMT2B, TRPM7, TSEN2, TSEN54, TSPOAP1, TSPYL1, TTC19, TWNK, UBAP1, UBQLN2,
UBTF, UCHL1, UFD1, UQCRC1, UQCRQ, VCP, VPS13A, VPS13C, VPS35, VPS37D, WARS2, WDR45, WDR73, XPA, XPC, XPR1, ZFYVE26, ZMYM2, ZNF592
